RAB2A
Homo sapiens, miEAA, miRTarBase mature

microRNAs (26):
hsa-miR-142-3p, hsa-miR-4784, hsa-miR-124-3p, hsa-miR-155-5p, hsa-miR-3150b-3p, hsa-miR-6752-5p, hsa-miR-4722-5p, hsa-miR-4663, hsa-miR-3174, hsa-miR-192-5p, hsa-miR-6842-5p, hsa-miR-6165, hsa-miR-186-5p, hsa-miR-6721-5p, hsa-miR-765, hsa-miR-7110-5p, hsa-miR-1207-3p, hsa-miR-3147, hsa-miR-6507-5p, hsa-miR-6732-5p, hsa-miR-6869-5p, hsa-miR-4468, hsa-miR-6787-3p, hsa-miR-320a-3p, hsa-miR-4747-3p,
hsa-miR-215-5p
